# increased urine flow rate

Organism: Rattus norvegicus
Source: Rat Genome Database, Mammalian Phenotype annotations

increased volume of urine produced in a specified period of time

Genes whose perturbation gives this phenotype (6):
- Ahr (aryl hydrocarbon receptor): PMID:23859880
- Alms1 (ALMS1, centrosome and basal body associated protein): PMID:30385718
- Gla (galactosidase, alpha): PMID:29979634
- Lepr (leptin receptor): PMID:10901178
- Ren (renin): PMID:21242461
- Trpc6 (transient receptor potential cation channel, subfamily C, member 6): PMID:29923767

Identifier: MP:0011431
Synonyms: elevation of urinary volume; increase in urine flow; increased urinary flow rate
Parent terms: is a abnormal urination
